Gene set: Human papillomavirus type 129 E1 (gene: E1)
Species: Homo sapiens
Database: Enrichr library Virus-Host PPI P-HIPSTer 2020
Set type: human proteins that interact, or are predicted to interact, with a virus or viral protein
Resource: http://phipster.org/

Genes (32):
- YWHAQ (tyrosine 3-monooxygenase/tryptophan 5-monooxygenase activation protein theta)
- YWHAE (tyrosine 3-monooxygenase/tryptophan 5-monooxygenase activation protein epsilon)
- VCP (valosin containing protein)
- SRC (SRC proto-oncogene, non-receptor tyrosine kinase)
- YWHAG (tyrosine 3-monooxygenase/tryptophan 5-monooxygenase activation protein gamma)
- ELAVL1 (ELAV like RNA binding protein 1)
- TRIB3 (tribbles pseudokinase 3)
- VCAM1 (vascular cell adhesion molecule 1)
- TP53 (tumor protein p53)
- TERF2 (telomeric repeat binding factor 2)
- YWHAH (tyrosine 3-monooxygenase/tryptophan 5-monooxygenase activation protein eta)
- TK1 (thymidine kinase 1)
- PSMC3 (proteasome 26S subunit, ATPase 3)
- RBL2 (RB transcriptional corepressor like 2)
- TAP2 (transporter 2, ATP binding cassette subfamily B member)
- AP2A1 (adaptor related protein complex 2 subunit alpha 1)
- MDM2 (MDM2 proto-oncogene)
- CD8A (CD8 subunit alpha)
- YWHAB (tyrosine 3-monooxygenase/tryptophan 5-monooxygenase activation protein beta)
- YWHAZ (tyrosine 3-monooxygenase/tryptophan 5-monooxygenase activation protein zeta)
- RBL1 (RB transcriptional corepressor like 1)
- ATM (ATM serine/threonine kinase)
- STAT1 (signal transducer and activator of transcription 1)
- PSMC1 (proteasome 26S subunit, ATPase 1)
- RB1 (RB transcriptional corepressor 1)
- GRB2 (growth factor receptor bound protein 2)
- CSNK2A1 (casein kinase 2 alpha 1)
- GSK3B (glycogen synthase kinase 3 beta)
- BRCA1 (BRCA1 DNA repair associated)
- NPM1 (nucleophosmin 1)
- FN1 (fibronectin 1)
- PSMC5 (proteasome 26S subunit, ATPase 5)
